Term: blood protein disease
Species: Homo sapiens
Database: DISEASES (Jensen lab), knowledge channel; confidence from 1 to 5
Description: Hematologic diseases caused by structural or functional defects of BLOOD PROTEINS.
Identifier: DOID:620
Synonyms: blood protein disorder; blood protein disorders
Parent terms: is a hematopoietic system disease
Child terms with annotated genes: sickle cell disease (1); dysgammaglobulinemia (3); protein S deficiency (1); agammaglobulinemia (17); antithrombin III deficiency (1); protein C deficiency (1); Paraproteinemias (14); Hypergammaglobulinemia (6)

Genes annotated directly (1):
- HBB (hemoglobin subunit beta): confidence 5, MedlinePlus

Further genes annotated to more specific terms (36):
AAMP, NFKB1, BRAF, CD81, MVK, B2M, PWWP3A, NFKB2, SERPINC1, LRBA, FGFR3, TNFRSF13C, IKZF1, BTK, TNFRSF13B, ZNF341, MYD88, CCND1, PROS1, MAF, FCRL4, MS4A1, STAT3, CXCR4, PROC,
ADA, IL21, SAA1, IRF4, PRKCD, CD40LG, CR2, SAA2, CD19, ICOS, LIG4
